# UTP metabolic process (GO:0046051)

Organism: Mus musculus
Source: miEAA, GO Annotations indirect mature

microRNAs (1):
mmu-miR-223-3p
